# hereditary spastic paraplegia 10

Organism: Xenopus tropicalis
Source: Alliance of Genome Resources disease annotations
Evidence codes: IEA electronic annotation

A hereditary spastic paraplegia that has material basis in mutation in the KIF5A gene on chromosome 12q13.

Associated genes (3):
- kif5a (kinesin family member 5A): implicated via orthology, IEA based on KIF5A (Hsa)
- kif20a (kinesin family member 20A): implicated via orthology, IEA based on SMY1 (Sce)
- XB5953084 (provisional ortholog of kinesin family member 20A): implicated via orthology, IEA based on SMY1 (Sce)

Identifier: DOID:0110763
Synonyms: autosomal dominant spastic paraplegia 10; autosomal dominant spastic paraplegia type 10; spastic paraplegia 10 with or without peripheral neuropathy; SPG10
Parent terms: is a autosomal dominant disease; is a hereditary spastic paraplegia
